Transcription factor: ZNF664 (zinc finger protein 664)
Species: Homo sapiens
Database: DoRothEA, low-confidence levels D and E
Confidence scale: A (highest, curated) to E (lowest, predicted from motifs or co-expression)

Confidence E, positive mode of regulation (698):
ABI2, ABITRAM, ACADM, ACBD5, ACP1, ACSS3, ACTR8, ADAM10, ADGRA3, AFG3L2, AGAP1, AGGF1, AGL, AIDA, AKAP19, AKTIP, ALAD, ANKIB1, ANKRD40, ANO5, ANO6, AP3M1, AP5M1, API5, APOOL,
APPBP2, APPL1, ARFGEF2, ARHGAP12, ARHGAP35, ARHGAP5, ARL1, ARL2BP, ARL5A, ARL6IP5, ARMC1, ASF1A, ASH2L, ASNSD1, ASPH, ASXL2, ATE1, ATG5, ATMIN, ATP2C1, ATP6V1D, ATP9A, ATPAF1, ATRN, ATRX,
ATXN1L, AVL9, BAG5, BAZ1B, BBX, BCAP29, BCKDHB, BCL2L2, BECN1, BEND7, BKGD, BLTP3A, BRCC3, BRD3OS, BRD7, BRPF3, BTBD1, C1GALT1C1, C1orf115, C5orf22, C5orf24, C6orf120, CAB39, CANX, CAPN2,
CAPRIN1, CAPZA2, CASD1, CASK, CAT, CBX5, CCDC25, CCDC43, CCDC50, CCDC69, CCDC91, CCDC92, CCNC, CCNG1, CCNY, CCPG1, CD2AP, CDC14B, CDC42BPA, CDC42SE2, CDK19, CEP104, CEP120, CEP20, CEP63,
CEP70, CERS6, CERT1, CGGBP1, CGRRF1, CHCHD4, CHD9, CHMP3, CHN2, CHPT1, CHUK, CIPC, CISD2, CLCC1, CLCN3, CLDN12, CLOCK, CMPK1, CMTM4, CNOT6, CNOT7, COG6, COMMD2, COPB1, COPS2,
COX11, CPNE3, CPSF2, CREB1, CREBL2, CRK, CRYZ, CSDE1, CSNK2A1, CTBP2, CUL2, CUL3, CWC27, CYB5A, CYB5R4, DBT, DCAF10, DCAF11, DCAF12, DCAF17, DCAF6, DCAF7, DCK, DCPH1, DCUN1D1,
DDX6, DEK, DENND10, DENND11, DENR, DERA, DESI2, DHFR, DIPK1A, DIS3L, DIXDC1, DLAT, DLG1, DNAJC10, DNAJC21, DNAJC24, DNAJC9, DNAL1, DPH3, DPP8, DPY19L3, DRAM2, DSG2, DSTN, DYM,
DYNC1LI2, DYNLL2, DYRK1A, EBAG9, ECHDC1, ECPAS, EDEM3, EFCAB14, EHBP1, EI24, EID1, EIF2AK1, EIF2AK2, EIF2AK4, EIF3A, EIF4E3, EIF4EBP2, EIF4G2, EIF5, EPB41L5, EPM2A, ERAP1, ERBIN, ERLEC1, ETFA,
EXD2, EXOC5, EXOC6, FAHD1, FAIM, FAM120A, FAM168A, FAM168B, FAM199X, FAM20B, FAM219B, FAM3C, FAN1, FBXL17, FBXO25, FBXO9, FBXW2, FER, FITM2, FNBP1L, GALNT1, GATC, GDE1, GET1, GFPT1,
GLO1, GMCL1, GMFB, GMPS, GNAQ, GNPAT, GNPTAB, GNS, GOLGA4, GOLGA5, GOLIM4, GOLM2, GOLPH3L, GON7, GPAM, GPATCH11, GPD1L, GPN3, GPR180, GRSF1, GSE1, GSK3B, GSKIP, GUF1, H2AZ2,
HACD2, HBS1L, HDHD2, HEATR5A, HECTD1, HELQ, HIBADH, HINT3, HIPK2, HLA-A, HPF1, HTATSF1, IARS2, ICMT, IFNAR1, IFT57, IMPA1, IMPACT, INPP4A, IPO11, IPO5, IPO9, ISCA1, ISOC1, ITFG1,
ITPRIPL2, ITSN1, JADE3, KATNAL1, KCNH5, KCTD18, KIAA0232, KIAA1143, KIDINS220, KIF1C, KIF3B, KIF5B, KLHDC10, KLHDC2, KLHL36, KLHL5, KLHL7, KPNA3, KPNB1, KRCC1, KRIT1, KTN1, KYAT3, LARP1, LARP7,
LCORL, LDHB, LIN52, LIN54, LIN9, LMBRD2, LNPEP, LNX2, LPGAT1, LRBA, LRRC58, LRRCC1, LTAP1, LUZP1, LYPLA1, LYRM2, LYSMD3, LZIC, MAGI3, MAN1A2, MANEA, MAOA, MAPK1, MAPK9, MAPKAP1,
MARCHF5, MAT2B, MBTPS1, MCUR1, MED1, MFF, MFN1, MFSD6, MIA3, MICU2, MINPP1, MKKS, MLEC, MMGT1, MOB1A, MOCS2, MORN2, MRAS, MRPL19, MRPL30, MRPL35, MRPL42, MRPL45, MSH3, MSI2,
MTFR1, MTIF2, MTM1, MTMR6, MTURN, MTUS1, MYCBP2, MZT1, NAA30, NAA50, NBR1, NCAPG2, NCOA1, NCOA2, NCOA6, NCOR1, NDUFS1, NEBL, NECTIN3, NEK4, NFYB, NGRN, NIPA1, NIPA2, NIPSNAP2,
NLK, NMT1, NNT, NT5DC1, NUCKS1, NUDT15, NUDT21, NUDT4, NUDT9, NUP88, NUS1, OARD1, OCIAD1, OLA1, OSBPL1A, PAIP1, PAIP2, PALS1, PANK3, PARG, PARVA, PBRM1, PCM1, PCYOX1, PDIK1L,
PDP2, PDPK1, PDS5A, PDSS2, PDXDC1, PDZD8, PEX11A, PEX13, PEX2, PEX26, PGGT1B, PHAX, PHKB, PIGK, PIK3CB, PKN2, PKP4, PLA2G12A, PLPBP, PNMA1, POLR2K, POPDC3, PPARA, PPM1H, PPP1CC,
PPP2R5A, PPP2R5C, PPP4R3B, PPP6C, PRDM10, PRDX3, PRELID3B, PRKAA1, PRKACB, PRKAR2A, PRKAR2B, PRRC1, PRXL2A, PSIP1, PSMD10, PTER, PTGR1, PTP4A2, PTPN11, PTPN9, PTPRF, PTPRK, PURA, QSER1, R3HDM1,
RAB11FIP2, RAB22A, RAB2A, RAB3IP, RAB4A, RAB5B, RAB6A, RABL3, RAD1, RAD17, RAD21, RAD50, RALA, RANBP2, RAP1A, RAP2A, RAPGEF2, RBBP4, RBM41, RC3H2, RCBTB1, RCHY1, RCN2, RDH11, RDX,
REEP3, REEP5, RFC1, RGP1, RHOBTB3, RHOT1, RIMOC1, RMDN1, RMDN3, RMND5A, RNF11, RNF13, RNF14, RNF141, RNF6, ROCK2, RP2, RPL7L1, RSPH3, RTL6, RTN3, RWDD4, RXYLT1, RYK, SACM1L,
SAP30L, SARAF, SC5D, SCOC, SCP2, SEC22C, SEC62, SEC63, SECISBP2L, SEPHS2, SEPTIN11, SERINC1, SETD3, SETD9, SH3BGRL2, SH3YL1, SHLD2, SHOC2, SIKE1, SKA2, SKIC3, SLAIN1, SLC12A2, SLC17A5, SLC25A16,
SLC25A46, SLC25A51, SLC30A4, SLC30A5, SLC30A6, SLC30A9, SLC35A5, SLC35F5, SLC39A9, SLC67A2, SLC9A6, SLC9D1, SLTM, SLU7, SMAD2, SMAD4, SMAP1, SMIM10L1, SMIM14, SMIM15, SMIM30, SNAP29, SNAPC3, SNX13, SNX14,
SNX18, SNX19, SNX24, SNX3, SNX30, SNX4, SNX6, SNX7, SOCS5, SOCS6, SOCS7, SOS2, SPAST, SPIN1, SRP9, SRSF8, SSR3, ST6GAL1, ST7, STARD3NL, STARD7, STK39, STRBP, STT3B, STXBP4,
STYX, SUCLG2, SYBU, SYNJ2BP, TAB2, TAF8, TAOK3, TBCEL, TCEA1, TCF12, TDP2, TEX261, TFAM, TFDP1, TFDP2, TGOLN2, THAP12, TICAM1, TIMM21, TLCD4, TM9SF2, TMCO1, TMED2, TMED4, TMED5,
TMEM106B, TMEM123, TMEM135, TMEM167A, TMEM181, TMEM184C, TMEM192, TMEM245, TMEM248, TMEM59, TMEM64, TMX1, TMX4, TNPO1, TOGARAM1, TOM1L1, TOMM20, TOPBP1, TOR1B, TPD52, TRAK2, TRAPPC8, TRIM2, TRIM24, TRIM37,
TRIM44, TRIP11, TRIQK, TSLIG3B, TTC3, TTC33, TULP4, TWF1, TXNDC15, TXNL1, TYW3, UBA3, UBE2J1, UBE2K, UBFD1, UBL3, UBXN2A, UBXN2B, UBXN4, UBXN7, UEVLD, UHMK1, UNC119B, UQCRC2, URI1,
USF3, USO1, USP16, USP33, USP34, USP8, UTP14C, VAMP3, VANGL1, VAPB, VBP1, VCPIP1, VEZF1, VHL, VKORC1L1, VPS26C, VTA1, VTI1B, WASHC5, WDR20, WDR7, WNK1, WWP1, YIPF5, YIPF6,
YY1, ZBED3, ZBTB33, ZC3H14, ZCRB1, ZDHHC2, ZDHHC20, ZDHHC3, ZDHHC4, ZFAND6, ZFP91, ZFR, ZFYVE9, ZHX1, ZMPSTE24, ZMYND11, ZNF106, ZNF33B, ZNF507, ZNF69, ZSCAN2, ZSCAN29, ZYX
